GO term: disaccharide metabolic process
Species: Macaca mulatta
Database: Gene Ontology annotations
Description: The chemical reactions and pathways involving any disaccharide, sugars composed of two monosaccharide units.
Identifier: GO:0005984
Synonyms: disaccharide metabolism
Parent terms: is a oligosaccharide metabolic process
Child terms with annotated genes: maltose metabolic process (1); sucrose metabolic process (1); lactose metabolic process (2); trehalose metabolic process (1); disaccharide biosynthetic process (1); disaccharide catabolic process (5); cellobiose metabolic process (1)
Aspect: biological process
Evidence codes: IEA electronic annotation

Genes annotated directly (1):
- GAA (alpha glucosidase): involved in, IEA

Further genes annotated to more specific terms (6):
LALBA, LCT, MGAM, MGAM2, SI, TREH
